L-glutamate transmembrane transporter activity
Caenorhabditis elegans, Gene Ontology annotations

Enables the transfer of L-glutamate from one side of a membrane to the other. L-glutamate is the anion of 2-aminopentanedioic acid.

Identifier: GO:0005313
Parent terms: is a dicarboxylic acid transmembrane transporter activity; is a acidic amino acid transmembrane transporter activity; is a L-amino acid transmembrane transporter activity
Aspect: molecular function
Evidence codes: IBA biological aspect of ancestor; IDA direct assay; IEA electronic annotation

Genes annotated directly (2):
- glt-1 (Excitatory amino acid transporter): enables, IDA PMID:9178573; IBA
- K02F3.2 (putative calcium-binding mitochondrial carrier K02F3.2): enables, IBA; IEA

Genes annotated directly: enables, IBA (10):
eat-4, glt-3, glt-4, glt-5, glt-6, glt-7, slc-25A18.1, slc-25A18.2, vglu-2, vglu-3
